Gene list: foxo3a
Species: Danio rerio
Database: FishEnrichr library GO Biological Process 2018
Set type: genes annotated to a Gene Ontology biological process

Genes (53):
brms1 cbfa2t2 cbfa2t3 cc2d1b cux1a cux1b daxx eaf1 foxd3 gfi1b hey2 jun jund june mbd3a mbd3b mier1a mier1b noc2l nr0b1 nr1d1 paf1 phf10 pnx prox1a
prox3 ripply1 ripply2 ripply3 si:ch211-132b12 six1a six1b six2a six2b sox10 sox17 sox18 sox9a sox9b stc1l suds3 tp63 uri1 vrtn vsx1 vsx2 zc3h4 zfhx3b zfhx4 zfpm2a
zfpm2b zgpat zhx3b
